Set: Large cell carcinoma of lung
Species: Homo sapiens
Database: Enrichr library DisGeNET
Set type: genes associated with a disease
Resource: https://www.disgenet.org

Genes (57):
BMX BTK IL2 PLAUR VEGFA CALCA CAMK4 CASK MMP2 NTRK3 ANKK1 NIM1K NEK1 EPHA3 MAP3K2 TTBK1 POMC PRRT2 OPRM1 DDR2 ROS1 LATS1 FGFR1 LMTK2 IL18
STK33 MTOR IGF1 WLS TRRAP MARCKSL1 HRAS ABCC1 TTN CDC42BPB PLG S100A12 TRIB1 RPS6KA6 ERCC1 POR ALPK3 STK11 EGFR WNK3 BRSK1 PTPRG VIM MIR625 EPHA5
TRPM6 GLB1 HMGA1 ATR MYO18B ABL1 DCLK3
